# positive regulation of protein catabolic process

Organism: Canis lupus familiaris
Source: Gene Ontology annotations
Aspect: biological process
Evidence codes: IBA biological aspect of ancestor; IDA direct assay; IEA electronic annotation

Any process that activates or increases the frequency, rate or extent of the chemical reactions and pathways resulting in the breakdown of a protein by the destruction of the native, active configuration, with or without the hydrolysis of peptide bonds.

Genes annotated directly (3):
- ASB13 (ankyrin repeat and SOCS box containing 13): involved in, IBA; IEA
- ASB9 (ankyrin repeat and SOCS box containing 9): involved in, IBA; IEA
- VIP (vasoactive intestinal peptide): involved in, IDA PMID:9603988; IEA

Genes annotated directly: involved in, IEA (35):
- HSP90AA1 (heat shock protein 90 alpha family class A member 1)
- OAZ2 (ornithine decarboxylase antizyme 2)
- ASB16 (ankyrin repeat and SOCS box containing 16)
- AXIN1 (axin 1)
- EZR (ezrin)
- DAB2IP (DAB2 interacting protein)
- DTL (denticleless E3 ubiquitin protein ligase homolog)
- SGSM3 (small G protein signaling modulator 3)
- EGLN2 (egl-9 family hypoxia inducible factor 2)
- FOXO1 (forkhead box O1)
- DDB1 (damage specific DNA binding protein 1)
- ASB12 (ankyrin repeat and SOCS box containing 12)
- NDUFA13 (NADH:ubiquinone oxidoreductase subunit A13)
- ASB5 (ankyrin repeat and SOCS box containing 5)
- STX5 (syntaxin 5)
- FAF1 (Fas associated factor 1)
- OAZ1 (ornithine decarboxylase antizyme 1)
- VCP (valosin containing protein)
- SORL1 (sortilin related receptor 1)
- OAZ3 (ornithine decarboxylase antizyme 3)
- HSPA5 (heat shock protein family A (Hsp70) member 5)
- RNF41 (ring finger protein 41)
- NSF (N-ethylmaleimide sensitive factor, vesicle fusing ATPase)
- CUL4A (cullin 4A)
- RDX (radixin)
- VPS28 (VPS28 subunit of ESCRT-I)
- ATP5IF1 (ATP synthase inhibitory factor subunit 1)
- DDRGK1 (DDRGK domain containing 1)
- VPS35 (VPS35 retromer complex component)
- TNF (tumor necrosis factor)
- ASB11 (ankyrin repeat and SOCS box containing 11)
- C4BPB (complement component 4 binding protein beta)
- SOX17 (SRY-box transcription factor 17)
- MYLIP (myosin regulatory light chain interacting protein)
- RILP (Rab interacting lysosomal protein)

Further genes annotated to more specific terms (77):
ADAM8 APOE LRRK2 TRIB3 SH3RF3 PTEN KCNE2 PPEF1 CCDC22 TMEM259 ZER1 NOP53 PLK3 HAMP ADRA2A TRIB1 NRDC HSPA1A SOCS4 BCAP31 TNFRSF1B FBXO22 SMURF1 TRIB2 PTK2B
SH3RF1 ECSCR RNF180 DVL1 CDC20B SGTA SNX9 CAV1 STUB1 PRKN DET1 NUB1 RAD23A FZR1 PRICKLE1 DNAJB2 EGF CLU MTOR AXIN2 PLK1 FBXW7 RNFT1 FBXW8 PAQR3
PSMD10 GSK3A IL1B HERPUD1 SH3RF2 PSEN1 CDC20 SIRT6 GABARAP NKD2 NUPR1 TMX1 BAG6 CBFA2T3 USP5 SOCS5 CDK1 PABIR3 IFNG GSK3B USP13 LRP1 TMTC3 RNFT2 CCDC6
L3MBTL3 TRAF7

Identifier: GO:0045732
Synonyms: positive regulation of cellular protein breakdown; positive regulation of cellular protein catabolic process; positive regulation of cellular protein catabolism; positive regulation of cellular protein degradation; positive regulation of protein breakdown; positive regulation of protein catabolism
Parent terms: is a positive regulation of catabolic process; is a regulation of protein catabolic process; is a positive regulation of protein metabolic process
Regulates: positively regulates protein catabolic process
Child terms with annotated genes: positive regulation of low-density lipoprotein particle receptor catabolic process (1); positive regulation of membrane protein ectodomain proteolysis (9); positive regulation of proteasomal protein catabolic process (63); positive regulation of protein catabolic process in the vacuole (1); positive regulation of chaperone-mediated autophagy (1); positive regulation of ubiquitin-dependent protein catabolic process (59)
